Gene list: Atypical meningioma
Species: Homo sapiens
Database: Enrichr library DisGeNET
Set type: genes associated with a disease
Resource: https://www.disgenet.org

Genes (14):
ADIPOQ CDKN2A CDKN2B CDKN2C MIB1 MKI67 ROS1 STMN1 TFG TGFB1 TGFB2 TGFB3 TNKS ZBTB7C
